Set: Crystallin
Species: Homo sapiens
Database: Enrichr library Pfam InterPro Domains
Set type: genes whose proteins contain a domain or belong to a family
Resource: ftp://ftp.ebi.ac.uk/pub/databases/interpro/

Genes (13):
- CRYBB2 (crystallin beta B2)
- CRYGS (crystallin gamma S)
- CRYBG3 (crystallin beta-gamma domain containing 3)
- CRYBA2 (crystallin beta A2)
- CRYGA (crystallin gamma A)
- CRYBB1 (crystallin beta B1)
- CRYBA1 (crystallin beta A1)
- CRYBG2 (crystallin beta-gamma domain containing 2)
- CRYGN (crystallin gamma N)
- CRYGC (crystallin gamma C)
- CRYGD (crystallin gamma D)
- CRYBA4 (crystallin beta A4)
- IPR001064
